# regulation of receptor internalization

Organism: Danio rerio
Source: Gene Ontology annotations
Aspect: biological process
Evidence codes: IBA biological aspect of ancestor; IDA direct assay

Any process that modulates the frequency, rate or extent of receptor internalization.

Genes annotated directly (2):
- mib1 (MIB E3 ubiquitin protein ligase 1): acts upstream of or within, IDA PMID:17196985
- flot1a (flotillin 1a): involved in, IBA

Further genes annotated to more specific terms (6):
- ankrd13a (ankyrin repeat domain 13A)
- ankrd13b (ankyrin repeat domain 13B)
- ankrd13d (ankyrin repeat domain 13D)
- rnf216 (ring finger protein 216)
- iqsec3a (IQ motif and Sec7 domain ArfGEF 3a)
- iqsec3b (IQ motif and Sec7 domain ArfGEF 3b)

Identifier: GO:0002090
Parent terms: is a regulation of receptor-mediated endocytosis
Regulates: regulates receptor internalization
Child terms with annotated genes: negative regulation of receptor internalization (3); regulation of postsynaptic neurotransmitter receptor internalization (3)
